microRNA set: L-valine transmembrane transporter activity (GO:0005304)
Species: Homo sapiens
Database: miEAA, GO Annotations indirect mature

microRNAs (18):
hsa-miR-1226-3p, hsa-miR-1238-3p, hsa-miR-1304-3p, hsa-miR-204-5p, hsa-miR-211-5p, hsa-miR-27b-3p, hsa-miR-4676-5p, hsa-miR-4755-5p, hsa-miR-484, hsa-miR-5006-3p, hsa-miR-521, hsa-miR-575, hsa-miR-623, hsa-miR-670-3p, hsa-miR-6780a-3p, hsa-miR-6832-3p, hsa-miR-6881-3p, hsa-miR-7111-3p
